Organism: Aspergillus nidulans FGSC A4
Source: Gene Ontology annotations
Aspect: cellular component
Evidence codes: IBA biological aspect of ancestor; IEA electronic annotation

Genes annotated directly (2):
- ANIA_06166: part of, IBA
- ANIA_05498: part of, IBA; IEA

GO term: transcription factor TFIIE complex
A transcription factor which in humans consists of a complex of two alpha and two beta chains. Recruits TFIIH to the initiation complex and helps activate both RNA polymerase II and TFIIH.
Identifier: GO:0005673
Parent terms: is a RNA polymerase II transcription regulator complex; part of RNA polymerase II, holoenzyme
